MP:0000220 increased monocyte cell number
Mus musculus, Enrichr library MGI Mammalian Phenotype 2017

Set type: genes associated with a phenotype

Genes (94):
- Sh2b3 (SH2B adaptor protein 3)
- Mpo (myeloperoxidase)
- Nlrp3 (NLR family, pyrin domain containing 3)
- Bcl6b (B cell CLL/lymphoma 6, member B)
- Id1 (inhibitor of DNA binding 1, HLH protein)
- Rnf169 (ring finger protein 169)
- Mir122 (microRNA 122)
- Arhgef1 (Rho guanine nucleotide exchange factor 1)
- Col17a1 (collagen, type XVII, alpha 1)
- Cxcr2 (C-X-C motif chemokine receptor 2)
- Runx1 (runt related transcription factor 1)
- Kmt2a (lysine (K)-specific methyltransferase 2A)
- Dido1 (death inducer-obliterator 1)
- Clpp (caseinolytic mitochondrial matrix peptidase proteolytic subunit)
- Ptpn6 (protein tyrosine phosphatase, non-receptor type 6)
- Mfap2 (microfibrillar-associated protein 2)
- Tgfb1 (transforming growth factor, beta 1)
- HLA-DRB5
- Bmal1 (basic helix-loop-helix ARNT like 1)
- Brpf1 (bromodomain and PHD finger containing, 1)
- Tnip1 (TNFAIP3 interacting protein 1)
- Tbk1 (TANK-binding kinase 1)
- Raf1 (Raf1 proto-oncogene, serine/threonine kinase)
- Sell (selectin, lymphocyte)
- Spta1 (spectrin alpha, erythrocytic 1)
- Pdlim7 (PDZ and LIM domain 7)
- Slc35c1 (solute carrier family 35, member C1)
- Fut4 (fucosyltransferase 4)
- Ifng (interferon gamma)
- Icam1 (intercellular adhesion molecule 1)
- Jak2 (Janus kinase 2)
- Slc25a21 (solute carrier family 25 (mitochondrial oxodicarboxylate carrier), member 21)
- Aire (autoimmune regulator)
- Twsg1 (twisted gastrulation BMP signaling modulator 1)
- Nfkbia (nuclear factor of kappa light polypeptide gene enhancer in B cells inhibitor, alpha)
- Zfp36 (zinc finger protein 36)
- Jak3 (Janus kinase 3)
- Dph2 (DPH2 homolog)
- Ciz1 (CDKN1A interacting zinc finger protein 1)
- Itgal (integrin alpha L)
- Il2rg (interleukin 2 receptor, gamma chain)
- Epas1 (endothelial PAS domain protein 1)
- Spns2 (SPNS lysolipid transporter 2, sphingosine-1-phosphate)
- Lpin3 (lipin 3)
- Lcn2 (lipocalin 2)
- Pik3cg (phosphatidylinositol-4,5-bisphosphate 3-kinase catalytic subunit gamma)
- Bcl2l11 (BCL2 like 11)
- Zbtb46 (zinc finger and BTB domain containing 46)
- Fzd9 (frizzled class receptor 9)
- Zfpm1 (zinc finger protein, multitype 1)
- Gnai2 (G protein subunit alpha i2)
- ZNF565
- Setd5 (SET domain containing 5)
- Flt3 (FMS-like tyrosine kinase 3)
- Prkdc (protein kinase, DNA activated, catalytic polypeptide)
- Itgb3 (integrin beta 3)
- Sh3bp2 (SH3-domain binding protein 2)
- Rxfp2 (relaxin/insulin-like family peptide receptor 2)
- Was (Wiskott-Aldrich syndrome)
- Wdr37 (WD repeat domain 37)
- Fes (Fes proto-oncogene, tyrosine kinase)
- Tspan33 (tetraspanin 33)
- Fbxl19 (F-box and leucine-rich repeat protein 19)
- Bach2 (BTB and CNC homology, basic leucine zipper transcription factor 2)
- Smad3 (SMAD family member 3)
- Pik3c2a (phosphatidylinositol-4-phosphate 3-kinase catalytic subunit type 2 alpha)
- Gfi1 (growth factor independent 1 transcription repressor)
- Ikzf3 (IKAROS family zinc finger 3)
- Diaph1 (diaphanous related formin 1)
- Abcg1 (ATP binding cassette subfamily G member 1)
- Asah1 (N-acylsphingosine amidohydrolase 1)
- Npm1 (nucleophosmin 1)
- Thbs1 (thrombospondin 1)
- C8ORF4
- Tet2 (tet methylcytosine dioxygenase 2)
- Asxl1 (ASXL transcriptional regulator 1)
- Mpz (myelin protein zero)
- Bap1 (Brca1 associated protein 1)
- Itgb2 (integrin beta 2)
- Nlrc3 (NLR family, CARD domain containing 3)
- Vcam1 (vascular cell adhesion molecule 1)
- Pax5 (paired box 5)
- Capn11 (calpain 11)
- Gimap6 (GTPase, IMAP family member 6)
- Skida1 (SKI/DACH domain containing 1)
- Inpp5d (inositol polyphosphate-5-phosphatase D)
- Bmp7 (bone morphogenetic protein 7)
- Gpr68 (G protein-coupled receptor 68)
- B3gnt6 (UDP-GlcNAc:betaGal beta-1,3-N-acetylglucosaminyltransferase 6)
- Il4ra (interleukin 4 receptor, alpha)
- Mefv (Mediterranean fever)
- Foxp3 (forkhead box P3)
- Mmp9 (matrix metallopeptidase 9)
- Sgpl1 (sphingosine phosphate lyase 1)
